Gene list: LTA
Species: Homo sapiens
Database: Harmonizome dataset Pathway Commons Protein-Protein Interactions
Description: lymphotoxin alpha. The encoded protein, a member of the tumor necrosis factor family, is a cytokine produced by lymphocytes. The protein is highly inducible, secreted, and forms heterotrimers with lymphotoxin-beta which anchor lymphotoxin-alpha to the cell surface. This protein also mediates a large variety of inflammatory, immunostimulatory, and antiviral responses, is involved in the formation of secondary lymphoid organs during development and plays a role in apoptosis. Genetic variations in this gene are associated with susceptibility to leprosy type 4, myocardial infarction, non-Hodgkin's lymphoma, and psoriatic arthritis. Alternatively spliced transcript variants have been observed for this gene. [provided by RefSeq, Jul 2012] (NCBI Entrez Gene Database, 4049)
Link: http://www.ncbi.nlm.nih.gov/gene/4049
Set type: interacting protein
Association: protein-protein associations from low-throughput or high-throughput protein-protein interaction data
Measurement: association by data aggregation

Genes (20):
BIRC2 CLSPN CRADD FADD LGALS2 LTB LTBR MAP3K14 MAP3K5 RIPK1 TNF TNFRSF14 TNFRSF1A TNFRSF1B TRADD TRAF2 TUBA1A TUBA1B TUBA4A UMOD
